Organism: Homo sapiens
Source: Probes & Drugs

Targets (5):
- HTR2A (5-hydroxytryptamine receptor 2A): biochemical pActivity 6.0
- DRD2 (dopamine receptor D2): biochemical pActivity 8.0
- HTR1B (5-hydroxytryptamine receptor 1B): biochemical pActivity 5.3
- DRD1 (dopamine receptor D1): biochemical pActivity 4.4
- HTR1A (5-hydroxytryptamine receptor 1A): biochemical pActivity 9.7

Compound: ALNESPIRONE
